GO term: meiosis I sister chromatid cohesion
Species: Homo sapiens
Database: Gene Ontology annotations
Description: The cell cycle process in which sister chromatids of a replicated chromosome are joined along the entire length of the chromosome during meiosis I.
Identifier: GO:0010789
Synonyms: meiotic sister chromatid cohesion involved in meiosis I
Parent terms: is a meiotic sister chromatid cohesion
Aspect: biological process
Evidence codes: IBA biological aspect of ancestor; ISS sequence or structural similarity

Genes annotated directly (1):
- MEIKIN (meiotic kinetochore factor): involved in, ISS; IBA
